# hsa-miR-3916

Organism: Homo sapiens
Source: Harmonizome dataset TargetScan Predicted Nonconserved microRNA Targets
Set type: microRNA
Association: target gene-microRNA associations predicted using nonconserved miRNA seed sequences
Measurement: association by computational motif search

Genes (695):
C4orf33, VWA5A, KRTAP4-2, TTC14, CDH19, ZNF566, GCFC2, GNB4, ANO6, EXTL2, BTD, GLDC, BATF3, KRIT1, ARMCX1, ITM2B, ALDH5A1, FGB, DDO, ZNF626, CEP44, PIP, PTH2R, TDRD1, CTTNBP2,
KTI12, GXYLT1, BAZ1A, HLA-DRA, RFTN2, ATP7B, STYK1, SKA2, PRDM1, ITCH, TMBIM6, PDCL3, STXBP3, DEPDC4, LMBRD2, LMBRD1, RUBCN, ZFYVE26, GALR1, AGL, CUL4A, SERPINB9, ABHD10, ZNF782, ACP3,
CTBS, C15orf40, CDCA8, HARS2, ATF7IP, ARFRP1, WFDC1, CXorf38, RPP38-DT, SERINC3, EPS15, RO60, ING1, PLEKHB1, REEP1, LUC7L2, PDE12, CBFB, TRA2A, ANTXR1, NELL2, ZNF607, ASXL3, C20orf203, OR4N4,
PRKCH, NUP98, BTN1A1, OTOR, LMAN1, MN1, ATP6V0A2, PLEKHA3, BCCIP, PANK3, CCDC34, POLQ, KCNJ15, KLHL31, METTL13, KLF8, ESYT3, XPO7, NRG4, AP3M2, GDPD1, IRF1, CDH12, HINFP, PKD1L2,
AQP10, DTD2, MCEE, CILP, FOXD4, ESYT2, FBXL2, JMY, RHOQ, ZNF69, CBX4, NSF, LINGO4, LY75-CD302, GATA4, GPX1, RUMY1, RUMY2, PCMTD1, CNTN3, PARP14, MAT1A, RNASEL, ALDH3A2, ZNF609,
KRT74, CCNYL1, RUMY4, DPP8, ATRAID, CENPF, EFCAB13, AIRIM, COMMD9, FOXD4L5, FOXD4L4, OLIG2, EML4, DNAH9, PNOC, SPINT3, SUCNR1, ENO2, KCNT1, DNAJB6, KATNIP, CAMLG, SAMD9, PHF3, CD302,
KLK3, RCHY1, CLEC14A, PRPF40A, WDHD1, APIP, BPGM, LYSMD4, ZNF318, LAGE3, SLC5A7, MRPS27, IMPACT, RNF212, SHLD1, ZNF346, OGA, KCNJ14, GUF1, WSB2, SRP19, GSG1, GIMAP2, TTLL7, ADAMTSL5,
MAP7D3, CLEC5A, IQCJ, CCDC190, HOXB2, VEGFC, UBIAD1, RIC3, ZDHHC15, MKRN2, CAPRIN1, ZNF548, ZNF440, BCAN, RALGPS2, ENTPD5, FOXD4L1, SFRP1, HERC3, PM20D2, RANBP1, SC5D, UPRT, ARID4A, HNRNPR,
ZNF367, IRF9, STK39, PCED1B, ASXL1, IL18BP, GLI2, GTF3C4, HAS2, HAUS6, EP400, KIAA1210, DDX52, MMACHC, TOR1AIP1, PDE1C, FAM114A2, TCP1, THOC7, LHX9, ZNF33A, TRIM8, RAB31, NUDT18, TMEM126B,
ARHGEF35, CCNA2, FKBP10, STK35, ADH6, FSD1L, NCOA5, RRM2B, BSN, ZNF552, NQO1, ZC3H15, MTA3, RHOJ, FOXD4L6, FOXD4L3, XIRP2, IKZF4, MFN1, WDR48, CCDC15, SON, TREM1, PAICS, ESRP1,
MR1, ASF1B, DCLK1, ROBO1, ZNF587B, COL5A1, CLEC12B, ST13, ZNF814, C17orf67, RCBTB2, ZNF280C, ARFGAP3, ATP8B3, DYRK2, NRCAM, SLMAP, ACE2, IGSF1, CCN5, SRP72, FXYD7, ATP11B, GCLC, SKAP2,
PWWP2B, INTS6, AKAIN1, LIMD1, SEMA4G, PRTFDC1, TSLIG1, NMNAT1, PGGHG, CNIH4, CYBB, EEF1AKMT1, PI15, CTPS1, RNLS, IRAG2, CFAP161, VPS37A, GLRX, PURG, COL6A2, VAMP8, AMOTL1, CASP14, FAF2,
TWSG1, PTPRE, MTMR10, CCDC140, TNFRSF1B, SLC23A1, MYH15, C5orf47, FANCD2, ZNF627, STOX1, ENTPD1, SPATS2, BTBD7, GPX7, TBX5, RNF168, SPEN, PTK7, AIFM2, ARHGEF33, RFXAP, FKBP5, RPL27A, PCDHA1,
DDX17, PCDHA3, TMTC3, PCDHA2, STARD7, TMEM41B, PCDHA6, PCDHA7, PCDHA4, PCDHA5, HSP90AA1, PCDHA8, PCDHA9, DACH1, CES3, GMNC, ELK4, RAC1, PCDHAC1, GATM, BTF3L4, PCDHA13, TLL2, CCP110, DKK1,
ELAC2, ARHGAP24, TMED4, DGKB, MED8, PCDHAC2, PDGFD, WWP1, PCDHA11, AFAP1L2, DMD, PCDHA10, UBALD2, PCDHA12, SEC16B, SLC4A1, TMED7-TICAM2, PDE7A, ALG9, NEFL, FAM107B, CD1D, TNFRSF10A, CAMK1D, PSMD14,
MFAP3, IFNL1, COG5, SLC19A3, TRMT9B, ORAI2, P2RY10, HIP1R, ASCL4, TRIM49C, RAPGEF6, DZIP1L, SCYL2, MUC20, DVL2, SCAF11, CLEC16A, ZNRF1, CYRIB, C1S, PIGR, NOX5, FPR2, HCFC2, PTPRZ1,
HSPA13, ENPEP, TRIM49, CREG1, RAC2, CX3CR1, UNC5B, BNIP3, RARB, GOLGA6D, YAF2, POC1B-GALNT4, LETM2, UBQLN3, TPRG1, CT62, ATP8A1, RIPOR2, SOCS7, ZNF599, CFAP65, HAUS1, PTGES3, ADAR, ATRX,
MACO1, NAXD, ZNF776, FAABTP, ZNF474, SEC22C, MTMR7, PHF6, MAGEA3, GABARAPL2, DSC3, DMP1, TM9SF3, ATP6V1H, TNFSF13B, BAG2, TRIM22, HDGFL3, CBX3, SLC18B1, MON2, DERL1, FMO1, EIF2S3, DTNBP1,
KLHL20, GALNT4, DKK2, NWD1, PHF20L1, SHE, HEYL, TMEM140, ZNF561, IL23R, SNHG28, FBN1, RAD51, PRPF38B, BMPR1B, ELFN1, HTN3, SLC18A1, HNRNPA0, OR2L13, ARL3, CARTPT, SMAD4, GNAQ, ESRRG,
SPTSSA, ERMN, SPCS3, NVL, PRRC1, SORBS3, CMTR2, MANEAL, ZFP36L1, AHCYL1, FAM13C, C1D, CTNNA1, UGGT1, C1orf162, SETD4, DLAT, DEFB129, CSNK1A1, ENOPH1, COL3A1, TNMD, RCC1, SLC41A3, ASRGL1,
SLC25A35, PEX11B, CLCA2, SMAP1, GFRAL, HTN1, TMEM165, KCNE1, NR2F2, ELP3, SIGLEC7, KRR1, HAO2, ILDR1, RBPMS, U2AF2, ORC2, STK10, CTSC, TYMSOS, F9, CDC37, SGPL1, HDDC2, ZIC4,
ERI1, SSX2B, PLGRKT, SLC1A3, CCDC179, WDR36, NKAIN3, LAMB4, MAP3K21, LILRA1, LCE2B, SLITRK2, LRCH1, ZNF562, TAX1BP3, TRDN, SSX5, ARL15, SSX2, MBOAT2, NAV3, CELF4, HPGD, MIS12, DIDO1,
PEX19, TTC1, CIMIP6, STK38, CLCN3, SSX3, MIS18A, AAR2, DNAJB9, ABCA6, TMEM39A, ATMIN, FBXO5, TRIM55, ERCC5, NXF2, PBX2, AHSA2P, ZFP3, SLC16A2, SLC66A2, COX6C, TMPRSS15, CLPTM1L, TATDN2,
SIGLEC12, SLC30A6, MRPS11, EGLN3, SATB1, ZNF619, PARVA, CCDC80, RNASE11, ANKH, SH3GL1, AP1AR, RAPGEFL1, MLLT10, RBBP9, BIVM-ERCC5, LOX, SPIN4, NXF2B, MEP1A, FEZF1, CUL5, POLA1, AGA, NCEH1,
SHC4, ZNF33B, DERL2, RAP2A, GSDME, DEFB132, HOXA3, RANBP10, ZNF615, EXD2, SSX4, RASL11B, SLC22A5, EGR4, HNRNPK, COL4A4, PIP4K2A, SSX4B, STK17B, UPK2, VIPAS39, SLC46A1, INO80D, BOLL, ACOX1,
ZNF202, TMCC2, ZNF365, PIP4K2C, ZBTB1, MALT1, SLC13A3, DCBLD2, SZT2, DISC1, NEUROD6, MLF2, MIB1, ERBB4, ZNF280B, FPR3, TMEM154, TSPAN6, TRIAP1, LEFTY2, YES1, RHEX, CFHR5, LVRN, TUBB,
GOSR1, HDAC11, AGTR2, C1R, PMPCB, BMP3, PDE6A, MTR, RB1, DTWD1, ATF5, EPS8L3, SRPX, DPYD, ERP29, RABL2A, SCN7A, STAT5B, RAD54B, ZYG11B, OVOL1, RNF128, HNRNPLL, KDM2B, GON7,
SPICE1, ZNF671, GNS, SEC22B, GABRP, CYP1B1, KPNA3, KCTD14, PTPN3, CDCP1, C11orf87, SCRT2, NDUFC2-KCTD14, SRPK1, RANGRF, IREB2, KDM4C, FABP3, CNTLN, OSBPL6

Link: http://www.targetscan.org/cgi-bin/targetscan/vert_70/targetscan.cgi?mirg=hsa-miR-3916
